Disease: EEG with polyspike wave complexes
Species: Homo sapiens
Database: DisGeNET, all sources
UMLS: C4021757
Class: Finding

Score 0.1 to 0.3 (30):
- CACNB4 (calcium voltage-gated channel auxiliary subunit beta 4)
- SCARB2 (scavenger receptor class B member 2)
- CHAT (choline O-acetyltransferase)
- CLCN2 (chloride voltage-gated channel 2)
- COL13A1 (collagen type XIII alpha 1 chain)
- CSTB (cystatin B)
- GABRA1 (gamma-aminobutyric acid type A receptor subunit alpha1)
- GABRD (gamma-aminobutyric acid type A receptor subunit delta)
- GABRG2 (gamma-aminobutyric acid type A receptor subunit gamma2)
- KCNQ3 (potassium voltage-gated channel subfamily Q member 3)
- MYO9A (myosin IXA)
- SLC18A3 (solute carrier family 18 member A3)
- SLC25A1 (solute carrier family 25 member 1)
- SNAP25 (synaptosome associated protein 25)
- VAMP1 (vesicle associated membrane protein 1)
- JRK (Jrk helix-turn-helix protein)
- PIGL (phosphatidylinositol glycan anchor biosynthesis class L)
- CILK1 (ciliogenesis associated kinase 1)
- PGAP2 (post-GPI attachment to proteins 2)
- PSAT1 (phosphoserine aminotransferase 1)
- PIGV (phosphatidylinositol glycan anchor biosynthesis class V)
- SLC5A7 (solute carrier family 5 member 7)
- PIGO (phosphatidylinositol glycan anchor biosynthesis class O)
- PIGY (phosphatidylinositol glycan anchor biosynthesis class Y)
- PGAP3 (post-GPI attachment to proteins phospholipase 3)
- EFHC1 (EF-hand domain containing 1)
- SYT2 (synaptotagmin 2)
- PRICKLE1 (prickle planar cell polarity protein 1)
- PIGW (phosphatidylinositol glycan anchor biosynthesis class W)
- AGRN (agrin)
